USF1 (upstream transcription factor 1) (part 6 of 7)
Homo sapiens, GTRD 20.06

Method: at least one ChIP-seq meta-cluster of the factor in the promoter, -1000 to +100 bp from the transcription start site

Bound genes, continued:
PIK3R3, PIK3R4, PIK3R5, PIK3R5-DT, PIKFYVE, PILRA, PILRB, PIM1, PIM2, PIM3, PIMREG, PIN1, PIN1-DT, PIN4, PINK1, PINK1-AS, PINLYP, PINX1, PIP4K2A, PIP4K2B, PIP4K2C, PIP4P1, PIP4P2, PIP5K1A, PIP5K1B,
PIP5K1C, PIP5KL1, PIPOX, PIR, PISD, PITHD1, PITPNA, PITPNA-AS1, PITPNB, PITPNC1, PITPNM1, PITPNM3, PITRM1, PITX1, PITX1-AS1, PITX2, PITX3, PIWIL4, PJA1, PJA2, PJVK, PKD1, PKD1-AS1, PKD1L2, PKD1P3,
PKD1P6, PKD2, PKD2L2, PKDCC, PKHD1L1, PKIA, PKIB, PKIG, PKM, PKMYT1, PKN1, PKN2, PKN3, PKNOX1, PKNOX2, PKNOX2-DT, PKP2, PKP3, PKP4, PLA2G12A, PLA2G15, PLA2G1B, PLA2G2C, PLA2G3, PLA2G4B,
PLA2G4C, PLA2G4D, PLA2G4E-AS1, PLA2G6, PLAA, PLAAT1, PLAAT3, PLAAT4, PLAAT5, PLAC8, PLAG1, PLAGL1, PLAGL2, PLAT, PLAU, PLAUR, PLB1, PLBD1, PLBD1-AS1, PLBD2, PLCB2, PLCB4, PLCD1, PLCD3, PLCE1,
PLCE1-AS1, PLCG1, PLCG1-AS1, PLCH1, PLCL2, PLCXD1, PLCXD2, PLD1, PLD2, PLD3, PLD4, PLD6, PLEC, PLEK2, PLEKHA1, PLEKHA2, PLEKHA3, PLEKHA4, PLEKHA6, PLEKHA7, PLEKHA8, PLEKHA8P1, PLEKHB1, PLEKHB2, PLEKHD1,
PLEKHF2, PLEKHG1, PLEKHG2, PLEKHG3, PLEKHG4, PLEKHG5, PLEKHG6, PLEKHH1, PLEKHH2, PLEKHH3, PLEKHJ1, PLEKHM1, PLEKHM1P1, PLEKHM2, PLEKHM3, PLEKHO1, PLEKHO2, PLGRKT, PLIN2, PLIN3, PLIN4, PLIN5, PLK1, PLK2, PLK3,
PLK4, PLLP, PLOD1, PLOD2, PLOD3, PLP1, PLP2, PLPBP, PLPP1, PLPP2, PLPP4, PLPP5, PLPP6, PLPP7, PLPPR2, PLRG1, PLS1, PLS3-AS1, PLSCR1, PLSCR2, PLSCR3, PLSCR4, PLTP, PLVAP, PLXDC1,
PLXDC2, PLXNA2, PLXNA3, PLXNB1, PLXNB2, PLXNB3, PLXNC1, PLXND1, PM20D2, PMAIP1, PMEL, PMEPA1, PMF1, PMF1-BGLAP, PMFBP1, PML, PMM1, PMP22, PMPCA, PMPCB, PMS1, PMS2, PMS2CL, PMS2P3, PMS2P4,
PMVK, PNCK, PNISR, PNKD, PNKP, PNLIPRP2, PNMA1, PNMA2, PNMA3, PNMA5, PNMA6E, PNMA8A, PNMA8C, PNMT, PNN, PNN-AS1, PNO1, PNP, PNPLA2, PNPLA3, PNPLA6, PNPLA7, PNPLA8, PNPO, PNPT1,
PNRC1, PNRC1-DT, PNRC2, POC1A, POC1B-GALNT4, POC5, PODNL1, PODXL, PODXL2, POFUT1, POFUT2, POFUT3, POFUT4, POGK, POGLUT1, POGLUT2, POGZ, POLA1, POLA2, POLB, POLD1, POLD2, POLD3, POLD4, POLDIP2,
POLDIP3, POLE, POLE2, POLE3, POLE4, POLG, POLG-DT, POLG2, POLH, POLI, POLK, POLL, POLM, POLN, POLQ, POLR1A, POLR1B, POLR1C, POLR1E, POLR1F, POLR1G, POLR1H, POLR1HASP, POLR2B, POLR2C,
POLR2D, POLR2E, POLR2F, POLR2F-AS1, POLR2G, POLR2H, POLR2I, POLR2J, POLR2J3-UPK3BL2, POLR2J4, POLR2K, POLR2L, POLR2M, POLR3A, POLR3B, POLR3C, POLR3D, POLR3E, POLR3F, POLR3G, POLR3GL, POLR3H, POLR3K, POLRMT, POLRMTP1,
POM121, POM121C, POM121L2, POMC, POMGNT1, POMGNT2, POMK, POMP, POMT1, POMT2, PON2, PON3, POP1, POP4, POP5, POP7, POPDC1, POPDC1-AS1, POPDC2, POR, POT1, POTEF, POU2AF1, POU2F1, POU2F2,
POU2F3, POU3F1, POU3F2, POU4F1, POU4F2, POU5F1, POU6F1, POU6F2, PPA1, PPA2, PPAN, PPAN-P2RY11, PPARD, PPARG, PPARGC1A, PPARGC1B, PPAT, PPATP1, PPCDC, PPCS, PPDPF, PPEF1, PPFIA1, PPFIA3, PPFIA4,
PPFIBP1, PPFIBP2, PPHLN1, PPIA, PPIAP68, PPIB, PPIC, PPID, PPIE, PPIEL, PPIF, PPIG, PPIH, PPIL1, PPIL2, PPIL3, PPIL4, PPIL6, PPIP5K2, PPM1A, PPM1B, PPM1D, PPM1E, PPM1F, PPM1G,
PPM1H, PPM1J, PPM1K, PPM1K-DT, PPM1L, PPM1N, PPME1, PPOX, PPP1CA, PPP1CB, PPP1CC, PPP1R10, PPP1R11, PPP1R12A, PPP1R12B, PPP1R12C, PPP1R13B, PPP1R13B-DT, PPP1R13L, PPP1R14A, PPP1R14B, PPP1R14B-AS1, PPP1R14D, PPP1R15A, PPP1R15B,
PPP1R16A, PPP1R18, PPP1R2, PPP1R21, PPP1R26, PPP1R35, PPP1R35-AS1, PPP1R37, PPP1R3B, PPP1R3C, PPP1R3D, PPP1R3E, PPP1R3F, PPP1R42, PPP1R7, PPP1R8, PPP1R9A-AS1, PPP1R9B, PPP2CA, PPP2CB, PPP2R1A, PPP2R1B, PPP2R2A, PPP2R2B, PPP2R2C,
PPP2R2D, PPP2R3A, PPP2R3B, PPP2R3C, PPP2R5A, PPP2R5B, PPP2R5C, PPP2R5D, PPP2R5E, PPP3CA, PPP3CA-DT, PPP3CB, PPP3CB-AS1, PPP3CC, PPP3R1, PPP4C, PPP4R1, PPP4R2, PPP4R3A, PPP4R3B, PPP4R3B-DT, PPP4R4, PPP5C, PPP5D1P, PPP6C,
PPP6R1, PPP6R2, PPP6R3, PPRC1, PPT1, PPT2, PPT2-EGFL8, PPTC7, PPWD1, PQBP1, PRADC1, PRAF2, PRAG1, PRAM1, PRAME, PRAME-AS, PRANCR, PRAP1, PRC1, PRCC, PRCD, PRCP, PRDM1, PRDM10, PRDM10-DT,
PRDM11, PRDM13, PRDM15, PRDM16, PRDM2, PRDM4, PRDM6, PRDM6-AS1, PRDM8, PRDX1, PRDX2, PRDX3, PRDX4, PRDX5, PRDX6, PREB, PRECSIT, PRELID1, PRELID2, PRELID3A, PRELID3B, PRELID3BP5, PREP, PREPL, PREX1,
PRF1, PRH1, PRH1-PRR4, PRICKLE1, PRICKLE2, PRICKLE2-AS3, PRICKLE3, PRIM1, PRIM2, PRIMPOL, PRKAA1, PRKAB1, PRKAB1-AS1, PRKAB2, PRKACA, PRKACB, PRKAG1, PRKAG2, PRKAR1A, PRKAR1B, PRKAR1B-AS1, PRKAR2A, PRKAR2A-AS1, PRKAR2B, PRKCA,
PRKCB, PRKCD, PRKCE, PRKCG, PRKCH, PRKCH-AS1, PRKCI, PRKCQ, PRKCQ-AS1, PRKCSH, PRKCZ, PRKCZ-DT, PRKD1, PRKD2, PRKD3, PRKD3-DT, PRKDC, PRKG1, PRKG1-AS1, PRKG2, PRKN, PRKRA, PRKRIP1, PRKY, PRLHR,
PRLR, PRMT1, PRMT2, PRMT2IP, PRMT3, PRMT5, PRMT5-DT, PRMT6, PRMT7, PRMT9, PRNP, PROC, PROCA1, PROCR, PRODH2, PRODHLP, PROK1, PROK2, PROKR1, PROM2, PRORP, PRORSD1P, PROS1, PROSER1, PROSER2,
PROSER2-AS1, PROSER3, PROX1, PROZ, PRP4K, PRPF18, PRPF19, PRPF3, PRPF31, PRPF38A, PRPF38B, PRPF39, PRPF39-DT, PRPF4, PRPF40A, PRPF40B, PRPF6, PRPF8, PRPH, PRPS1, PRPSAP1, PRPSAP2, PRR11, PRR13, PRR14,
PRR14L, PRR15, PRR16, PRR19, PRR23A, PRR29, PRR3, PRR35, PRR4, PRR5, PRR5-ARHGAP8, PRR5L, PRR7, PRR9, PRRC1, PRRC2B, PRRC2C, PRRG2, PRRG4, PRRT1, PRRT1B, PRRT2, PRRT3, PRRT3-AS1, PRSS12,
PRSS16, PRSS21, PRSS22, PRSS23, PRSS27, PRSS30P, PRSS35, PRSS36, PRSS38, PRSS48, PRSS51, PRSS56, PRSS57, PRTG, PRUNE1, PRUNE2, PRX, PRXL2A, PRXL2B, PRXL2C, PSAP, PSAPL1, PSAT1, PSCA, PSD,
PSD3, PSD4, PSEN1, PSEN2, PSENEN, PSIP1, PSKH1, PSMA1, PSMA2, PSMA3, PSMA3-AS1, PSMA4, PSMA5, PSMA6, PSMA7, PSMB1, PSMB10, PSMB3, PSMB4, PSMB5, PSMB6, PSMB7, PSMB8, PSMB9, PSMC1,
PSMC2, PSMC3, PSMC3IP, PSMC4, PSMC5, PSMC6, PSMD1, PSMD10, PSMD11, PSMD12, PSMD13, PSMD14, PSMD14-DT, PSMD2, PSMD3, PSMD4, PSMD5, PSMD6, PSMD7, PSMD7-DT, PSMD8, PSMD9, PSME1, PSME2, PSME3,
PSME3IP1, PSME4, PSMF1, PSMG1, PSMG2, PSMG3, PSMG3-AS1, PSMG4, PSORS1C1, PSPC1, PSPH, PSRC1, PSTK, PSTPIP1, PSTPIP2, PTAR1, PTBP1, PTBP2, PTBP3, PTCD1, PTCD2, PTCD3, PTCH1, PTCH2, PTCHD3,
PTCHD4, PTDSS1, PTDSS2, PTEN, PTENP1, PTENP1-AS, PTER, PTGDR2, PTGDS, PTGER1, PTGER2, PTGER4, PTGES, PTGES2, PTGES2-DT, PTGES3, PTGES3L, PTGES3L-AARSD1, PTGIS, PTGR1, PTGR2, PTGR3, PTGS1, PTGS2, PTH2R,
PTHLH, PTK2, PTK2B, PTK6, PTK7, PTMA, PTMS, PTOV1, PTOV1-AS1, PTP4A1, PTP4A2, PTP4A3, PTPA, PTPDC1, PTPMT1, PTPN1, PTPN11, PTPN12, PTPN13, PTPN14, PTPN18, PTPN2, PTPN21, PTPN23, PTPN23-DT,
PTPN4, PTPN6, PTPN7, PTPN9, PTPRA, PTPRB, PTPRD, PTPRE, PTPRF, PTPRG, PTPRG-AS1, PTPRH, PTPRK, PTPRM, PTPRN, PTPRN2, PTPRR, PTPRS, PTPRU, PTRH1, PTRH2, PTRHD1, PTS, PTTG1, PTTG1IP,
PTTG1P2, PTX4, PUDP, PUF60, PUM1, PUM2, PUM3, PURA, PURB, PURG, PUS1, PUS10, PUS3, PUS7, PUS7L, PUSL1, PVALB, PVALEF, PVR, PVRIG, PVT1, PWP1, PWWP2A, PWWP2B, PWWP3A,
PXDC1, PXK, PXMP2, PXMP4, PXN, PXN-AS1, PXT1, PXYLP1, PYCR1, PYCR2, PYCR3, PYGB, PYGL, PYGM, PYGO2, PYM1, PYROXD1, PYROXD2, PYURF, PYY, QARS1, QDPR, QKI, QNG1, QPCT,
QPCTL, QPRT, QRFP, QRICH1, QRICH2, QRSL1, QSER1, QSOX1, QSOX2, QTGAL, QTMAN, QTRT1, QTRT2, R3HCC1, R3HDM1, R3HDM2, R3HDM2-DT, R3HDM4, R3HDML-AS1, RAB10, RAB11A, RAB11B, RAB11B-AS1, RAB11FIP1, RAB11FIP2,
RAB11FIP3, RAB11FIP4, RAB11FIP5, RAB12, RAB14, RAB17, RAB17-DT, RAB18, RAB19, RAB1A, RAB1B, RAB20, RAB21, RAB22A, RAB23, RAB24, RAB26, RAB27A, RAB27B, RAB28, RAB29, RAB2A, RAB2B, RAB30, RAB30-DT,
RAB31, RAB32, RAB33A, RAB33B, RAB33B-AS1, RAB35, RAB35-AS1, RAB36, RAB37, RAB39A, RAB39B, RAB3A, RAB3B, RAB3C, RAB3D, RAB3GAP1, RAB3GAP2, RAB3IL1, RAB3IP, RAB3IP-DT, RAB40B, RAB40C, RAB42, RAB43, RAB4A,
RAB4A-AS1, RAB4B, RAB5A, RAB5B, RAB5C, RAB5IF, RAB6A, RAB6B, RAB7A, RAB8A, RAB8B, RAB9A, RAB9B, RABAC1, RABEP1, RABEP2, RABEPK, RABGAP1, RABGAP1L, RABGAP1L-DT, RABGEF1, RABGGTA, RABGGTB, RABIF, RABL2A,
RABL2B, RABL3, RABL6, RAC1, RAC2, RAC3, RACGAP1, RACK1, RAD1, RAD17, RAD18, RAD21, RAD21-AS1, RAD21L1, RAD23A, RAD23B, RAD50, RAD51, RAD51-AS1, RAD51AP1, RAD51AP2, RAD51B, RAD51C, RAD51D, RAD52,
RAD54B, RAD54L, RAD9A, RAD9B, RADIL, RADX, RAE1, RAET1E, RAET1E-AS1, RAET1G, RAET1K, RAF1, RAF1P1, RAG1, RAG2, RAI1, RAI14, RALA, RALB, RALBP1, RALGAPA1, RALGAPA2, RALGAPB, RALGDS, RALGPS1,
RALGPS2, RALY, RALYL, RAMAC, RAMACL, RAMP1, RAMP2, RAMP2-AS1, RAN, RANBP1, RANBP10, RANBP17, RANBP2, RANBP3, RANBP3-DT, RANBP6, RANBP9, RANGAP1, RANGRF, RAP1A, RAP1B, RAP1GAP, RAP1GAP2, RAP1GDS1, RAP2A,
RAP2B, RAP2C, RAP2C-AS1, RAPGEF1, RAPGEF2, RAPGEF3, RAPGEF4, RAPGEF5, RAPGEF6, RAPGEFL1, RAPH1, RAPSN, RARA, RARG, RARS1, RARS2, RASA1, RASA2, RASA3, RASAL1, RASAL2, RASAL2-AS1, RASAL3, RASD1, RASD2,
RASGEF1A, RASGEF1B, RASGEF1C, RASGRF1, RASGRF2, RASGRP1, RASGRP2, RASGRP3, RASGRP4, RASIP1, RASL10B, RASL11A, RASL11B, RASSF1, RASSF1-AS1, RASSF10, RASSF2, RASSF3, RASSF3-AS1, RASSF4, RASSF5, RASSF7, RASSF8-AS1, RAVER1, RAVER2,
RB1, RB1-DT, RB1CC1, RBAK, RBAK-RBAKDN, RBAKDN, RBBP4, RBBP5, RBBP6, RBBP7, RBBP8, RBBP8NL, RBBP9, RBCK1, RBFA, RBFOX2, RBFOX3, RBIS, RBKS, RBL1, RBL2, RBM10, RBM11, RBM12, RBM12B,
RBM12B-DT, RBM14, RBM14-RBM4, RBM15, RBM15-AS1, RBM15B, RBM17, RBM18, RBM19, RBM20, RBM22, RBM23, RBM24, RBM25, RBM26, RBM26-AS1, RBM27, RBM27-POU4F3, RBM28, RBM3, RBM33, RBM33-DT, RBM34, RBM38, RBM39,
RBM4, RBM41, RBM42, RBM43, RBM45, RBM47, RBM48, RBM4B, RBM5, RBM6, RBM7, RBM8A, RBMS1, RBMS3, RBMS3-AS3, RBMX, RBMX2, RBMXL1, RBP4, RBP7, RBPJ, RBPJL, RBPMS, RBSN, RBX1,
RC3H1, RC3H1-DT, RC3H2, RCAN1, RCAN3, RCBTB1, RCBTB2, RCC1, RCC1L, RCC2, RCC2-AS1, RCCD1, RCE1, RCHY1, RCL1, RCN1, RCN2, RCN3, RCOR1, RCOR2, RCOR3, RCSD1, RCVRN, RD3, RDH10,
RDH10-AS1, RDH11, RDH13, RDH14, RDH5, RDM1, RDM1P5, RDX, REC8, RECK, RECQL, RECQL4, RECQL5, REEP1, REEP2, REEP3, REEP4, REEP5, REEP6, REG4, REL, REL-DT, RELA, RELB, RELCH,
RELL1, RELL2, RELN, RELT, REM1, RENBP, REPIN1, REPS1, REPS2, RER1, RERE, RERG, RESF1, RESP18, REST, RETREG1, RETREG2, RETREG3, RETSAT, REV1, REV3L, REX1BD, REXO1, REXO2, REXO4,
REXO5, RF02164, RFC1, RFC2, RFC3, RFC4, RFC5, RFESD, RFFL, RFK, RFKP2, RFNG, RFPL2, RFT1, RFTN1, RFWD3, RFX1, RFX2, RFX2-AS1, RFX3, RFX4, RFX5, RFX5-AS1, RFX7, RFXANK,
RFXAP, RGCC, RGL1, RGL2, RGMA, RGP1, RGPD8, RGS10, RGS11, RGS12, RGS14, RGS16, RGS17, RGS19, RGS2, RGS20, RGS22, RGS3, RGS5, RGS6, RGS7, RGS9, RGS9BP, RHAG, RHBDD1,
RHBDD2, RHBDD3, RHBDF1, RHBDF2, RHBDL1, RHBDL3, RHCE, RHCG, RHEB, RHEBL1, RHEX, RHNO1, RHOA, RHOB, RHOBTB1, RHOBTB2, RHOBTB2-AS1, RHOBTB3, RHOC, RHOD, RHOF, RHOG, RHOH, RHOQ, RHOT1,
RHOT2, RHOV, RHOXF1P1, RHOXF1P2, RHPN1, RHPN1-AS1, RHPN2, RIBC1, RIBC2, RIC1, RIC3-DT, RIC8A, RIC8B, RICTOR, RIDA, RIF1, RIGI, RILP, RILPL1, RILPL2, RIMBP2, RIMKLB, RIMOC1, RIMS3, RIMS4,
RIN1, RIN3, RING1, RINL, RINT1, RIOK1, RIOK2, RIOK3, RIOX1, RIOX2, RIPK1, RIPK2, RIPK4, RIPOR1, RIPOR2, RIPOR3, RIPPLY2, RIT1, RITA1, RLF, RLIG1, RLIM, RMC1, RMDN1, RMDN2,
RMDN3, RMI1, RMI2, RMND1, RMND5A, RMND5B, RMP24, RMP24P1, RMP64, RMRP, RN7SK, RN7SKP114, RN7SKP130, RN7SKP15, RN7SKP175, RN7SKP192, RN7SKP193, RN7SKP195, RN7SKP213, RN7SKP253, RN7SKP273, RN7SKP80, RN7SKP91, RN7SKP92, RN7SL1,
RN7SL105P, RN7SL116P, RN7SL127P, RN7SL130P, RN7SL159P, RN7SL160P, RN7SL2, RN7SL209P, RN7SL251P, RN7SL3, RN7SL30P, RN7SL336P, RN7SL346P, RN7SL363P, RN7SL371P, RN7SL381P, RN7SL429P, RN7SL444P, RN7SL454P, RN7SL45P, RN7SL469P, RN7SL471P, RN7SL4P, RN7SL521P, RN7SL525P,
RN7SL535P, RN7SL555P, RN7SL606P, RN7SL657P, RN7SL65P, RN7SL670P, RN7SL688P, RN7SL68P, RN7SL692P, RN7SL693P, RN7SL697P, RN7SL698P, RN7SL719P, RN7SL72P, RN7SL736P, RN7SL738P, RN7SL771P, RN7SL774P, RN7SL778P, RN7SL784P, RN7SL82P, RN7SL832P, RN7SL851P, RNA5SP137, RNA5SP146,
RNA5SP152, RNA5SP155, RNA5SP18, RNA5SP185, RNA5SP19, RNA5SP190, RNA5SP21, RNA5SP221, RNA5SP242, RNA5SP243, RNA5SP26, RNA5SP280, RNA5SP283, RNA5SP324, RNA5SP40, RNA5SP404, RNA5SP432, RNA5SP440, RNA5SP456, RNA5SP478, RNA5SP481, RNA5SP490, RNA5SP498, RNA5SP531, RNA5SP55,
RNA5SP63, RNA5SP75, RNASE11, RNASE4, RNASE7, RNASE9, RNASEH1, RNASEH1-DT, RNASEH2A, RNASEH2B, RNASEH2C, RNASEK, RNASEK-C17orf49, RNASET2, RND1, RND2, RND3, RNF10, RNF103, RNF103-CHMP3, RNF11, RNF111, RNF112, RNF113A, RNF114,
RNF115, RNF121, RNF123, RNF126, RNF128, RNF13, RNF130, RNF135, RNF138, RNF139, RNF139-DT, RNF14, RNF141, RNF144A, RNF144B, RNF145, RNF146, RNF149, RNF150, RNF152, RNF157, RNF157-AS1, RNF166, RNF167, RNF168,
RNF169, RNF170, RNF180, RNF181, RNF182, RNF185, RNF187, RNF19A, RNF19B, RNF2, RNF20, RNF207, RNF212, RNF212-DT, RNF213, RNF213-AS1, RNF214, RNF215, RNF216, RNF216-IT1, RNF216P1, RNF217, RNF220, RNF224, RNF225,
RNF227, RNF24, RNF25, RNF26, RNF31, RNF32, RNF32-DT, RNF34, RNF38, RNF39, RNF4, RNF40, RNF41, RNF43, RNF44, RNF5, RNF6, RNF7, RNF8, RNFT1, RNFT1-DT, RNFT2, RNGTT, RNH1, RNLS,
RNMT, RNPC3, RNPC3-DT, RNPEP, RNPEPL1, RNPS1, RNU1-108P, RNU1-155P, RNU1-2, RNU1-31P, RNU1-38P, RNU1-5P, RNU1-91P, RNU11, RNU12, RNU2-14P, RNU2-17P, RNU2-2, RNU2-34P, RNU2-37P, RNU2-49P, RNU2-4P, RNU2-56P, RNU2-63P, RNU4-1,
RNU4-2, RNU4-55P, RNU4-67P, RNU4-71P, RNU4ATAC, RNU4ATAC14P, RNU5A-1, RNU5A-8P, RNU5B-1, RNU5D-1, RNU5E-1, RNU5E-10P, RNU5E-4P, RNU5E-6P, RNU5F-1, RNU6-1, RNU6-103P, RNU6-1055P, RNU6-1073P, RNU6-1093P, RNU6-117P, RNU6-1183P, RNU6-1187P, RNU6-1219P, RNU6-122P,
RNU6-1231P, RNU6-1276P, RNU6-1300P, RNU6-1306P, RNU6-1309P, RNU6-171P, RNU6-2, RNU6-223P, RNU6-243P, RNU6-323P, RNU6-327P, RNU6-397P, RNU6-411P, RNU6-466P, RNU6-474P, RNU6-559P, RNU6-560P, RNU6-592P, RNU6-660P, RNU6-664P, RNU6-7, RNU6-728P, RNU6-752P, RNU6-8, RNU6-817P,
RNU6-826P, RNU6-869P, RNU6-9, RNU6-920P, RNU6-925P, RNU6-92P, RNU6-951P, RNU6-982P, RNU6ATAC, RNU6ATAC19P, RNU6ATAC21P, RNU6ATAC38P, RNU7-1, RNU7-124P, RNU7-140P, RNU7-194P, RNU7-195P, RNU7-200P, RNU7-27P, RNU7-35P, RNU7-54P, RNU7-88P, RNU7-90P, RNVU1-14, RNVU1-15,
RNVU1-19, RNVU1-2, RNVU1-21, RNVU1-22, RNVU1-26, RNVU1-27, RNVU1-28, RNVU1-2A, RNVU1-3, RNVU1-31, RNVU1-34, RNVU1-4, RNVU1-6, RNY1, RNY1P14, RNY3, RNY4, RNY4P24, RO60, ROBO1, ROBO2, ROBO3, ROCK1, ROCK1P1, ROCK2,
ROGDI, ROM1, ROMO1, ROPN1L, ROR1, ROR2, RORA, RORA-AS1, RORC, RP2, RP9, RP9P, RPA1, RPA2, RPA3, RPAIN, RPAP1, RPAP2, RPAP3, RPE, RPEL1, RPF1, RPF2, RPGR, RPGRIP1,
RPGRIP1L, RPH3A, RPH3AL, RPIA, RPL10, RPL10A, RPL10AP9, RPL10P15, RPL11, RPL12, RPL13, RPL13A, RPL13P12, RPL13P2, RPL13P5, RPL14, RPL15, RPL17, RPL17-C18orf32, RPL17P41, RPL18, RPL18A, RPL18AP3, RPL19, RPL21,
RPL21P119, RPL21P25, RPL21P96, RPL22, RPL22L1, RPL23, RPL23A, RPL23AP11, RPL23AP21, RPL23AP33, RPL23AP37, RPL23AP5, RPL23AP7, RPL23AP79, RPL23AP82, RPL24, RPL26, RPL26L1, RPL26L1-AS1, RPL27, RPL27A, RPL27AP5, RPL27AP6, RPL27P4, RPL28,
RPL29, RPL3, RPL30, RPL31, RPL31P25, RPL31P29, RPL32, RPL32P18, RPL32P27, RPL34, RPL34-DT, RPL35, RPL35A, RPL35P1, RPL36, RPL36A, RPL36A-HNRNPH2, RPL36AL, RPL36AP48, RPL37, RPL37A, RPL37A-DT, RPL37AP4, RPL38, RPL39,
RPL39L, RPL39P28, RPL3L, RPL4, RPL41, RPL5, RPL6, RPL6P28, RPL7, RPL7A, RPL7AP78, RPL7AP79, RPL7AP8, RPL7AP81, RPL7AP82, RPL7AP83, RPL7L1, RPL7L1P8, RPL7P28, RPL7P29, RPL7P3, RPL8, RPL8P5, RPL9, RPLP0,
RPLP0P12, RPLP0P2, RPLP0P6, RPLP1, RPLP2, RPN1, RPN2, RPP14, RPP21, RPP25L, RPP30, RPP38, RPP38-DT, RPP40, RPPH1, RPRD1A, RPRD1B, RPRD2, RPRM, RPRML, RPS10, RPS10-NUDT3, RPS10P30, RPS10P5, RPS10P6,
RPS11, RPS12, RPS12P31, RPS13, RPS14, RPS14P6, RPS15, RPS15A, RPS15AP1, RPS16, RPS16P2, RPS16P6, RPS17, RPS17P1, RPS17P16, RPS18, RPS18P12, RPS19, RPS19BP1, RPS2, RPS20, RPS20P28, RPS20P29, RPS21, RPS21-DT,
RPS23, RPS24, RPS25, RPS26, RPS26P46, RPS27, RPS27A, RPS27AP16, RPS27L, RPS28, RPS29, RPS2P36, RPS2P50, RPS3, RPS3A, RPS4X, RPS4XP4, RPS4Y1, RPS5, RPS5P6, RPS6, RPS6KA1, RPS6KA2, RPS6KA3, RPS6KA4,
RPS6KA5, RPS6KB1, RPS6KB2, RPS6KC1, RPS6KL1, RPS7, RPS8, RPS8P8, RPS9, RPSA, RPSAP31, RPTOR, RPUSD1, RPUSD2, RPUSD3, RPUSD4, RRAD, RRAGA, RRAGB, RRAGC, RRAGC-DT, RRAGD, RRAS, RRAS2, RRBP1,
RREB1, RRM1, RRM2, RRM2B, RRN3, RRN3P1, RRP1, RRP12, RRP15, RRP1B, RRP36, RRP7A, RRP7BP, RRP8, RRP9, RRS1, RRS1-DT, RSAD1, RSAD2, RSBN1, RSBN1L, RSF1, RSL1D1, RSL24D1, RSPH1,
RSPH1-DT, RSPH14, RSPH3, RSPH4A, RSPO4, RSPRY1, RSRC1, RSRC2, RSRP1, RSU1, RTBDN, RTBDN-AS1, RTCA, RTCB, RTEL1, RTEL1-TNFRSF6B, RTF1, RTF2, RTKN, RTKN2, RTL10, RTL6, RTL8A, RTL8B, RTL8C,
RTL9, RTN1, RTN2, RTN3, RTN4, RTN4IP1, RTN4R, RTN4RL1, RTN4RL1-AS1, RTN4RL2, RTP3, RTRAF, RTTN, RUBCN, RUBCNL, RUFY1, RUFY2, RUFY3, RUFY4, RUMY1, RUMY2, RUNDC1, RUNDC3A, RUNDC3B, RUNX1T1,
RUNX2, RUNX3, RUSC1, RUSC1-AS1, RUSC2, RUSF1, RUSF1-DT, RUVBL1, RUVBL1-AS1, RUVBL2, RWDD1, RWDD2A, RWDD2B, RWDD3, RWDD3-DT, RWDD4, RXFP3, RXRA, RXRB, RXYLT1, RXYLT1-AS1, RYK, RYR1, RYR2, RYR3,
S100A1, S100A10, S100A11, S100A13, S100A14, S100A16, S100A2, S100A3, S100A4, S100A5, S100A6, S100A8, S100PBP, S100Z, S1PR2, S1PR4, SAAL1, SAC3D1, SACK1A, SACK1C, SACK1D, SACK1F, SACK1G, SACK1H, SACM1L,
SACS, SAE1, SAFB, SAFB2, SAG, SAGE1, SALL1, SALL2, SALL4, SAMD10, SAMD11, SAMD12, SAMD13, SAMD14, SAMD15, SAMD3, SAMD4A, SAMD4B, SAMD8, SAMHD1, SAMM50, SAMTOR, SANBR, SAP130, SAP18,
SAP25, SAP30, SAP30-DT, SAP30BP, SAP30L, SAP30L-AS1, SAPCD1, SAPCD2, SAR1A, SAR1B, SARAF, SARDH, SARM1, SARNP, SARS1, SARS2, SART1, SART3, SASH1, SASH3, SASS6, SAT1, SAT1-DT, SAT2, SATB1,
SATB2, SAV1, SAXO1, SAXO2, SAXO3, SAXO5, SAXO6, SAYSD1, SBDS, SBDSP1, SBF1, SBF2, SBF2-AS1, SBK1, SBNO1, SBNO1-AS1, SBNO2, SC5D, SCAANT1, SCAF1, SCAF11, SCAF4, SCAF8, SCAI, SCAMP1,
SCAMP1-AS1, SCAMP2, SCAMP3, SCAMP4, SCAMP5, SCAND1, SCAND3, SCAND3-AS1, SCAP, SCAPER, SCARA5, SCARB1, SCARB2, SCARF1, SCARNA13, SCARNA16, SCARNA17, SCARNA2, SCARNA21, SCART1, SCAT8, SCCPDH, SCD, SCFD1, SCFD2,
SCG2, SCG3, SCG5, SCGB1C2, SCGB2B2, SCGB3A1, SCGN, SCIN, SCIRT, SCLT1, SCLY, SCMH1, SCMH1-DT, SCML1, SCML2, SCN1B, SCN2A, SCN3B, SCN4B, SCN5A, SCN8A, SCN9A, SCNN1A, SCNN1B, SCNN1D,
SCNN1G, SCO1, SCO2, SCOC, SCP2, SCPEP1, SCRIB, SCRN1, SCRN2, SCRN3, SCRT1, SCRT2, SCTR-AS1, SCUBE1, SCUBE1-AS1, SCYL1, SCYL2, SCYL3, SDAD1, SDAD1P1, SDC1, SDC3, SDC4, SDCBP, SDCBP2,
SDCBP2-AS1, SDCCAG8, SDE2, SDF2, SDF2L1, SDF4, SDHA, SDHAF1, SDHAF2, SDHAF3, SDHAF4, SDHAP1, SDHAP2, SDHAP3, SDHAP4, SDHB, SDHC, SDHD, SDK1, SDK2, SDR39U1, SDSL, SEC11A, SEC11C, SEC13,
SEC14L1, SEC14L2, SEC14L4, SEC14L5, SEC16A, SEC1P, SEC22A, SEC22B, SEC22C, SEC23A, SEC23B, SEC23IP, SEC24A, SEC24B, SEC24B-AS1, SEC24C, SEC24D, SEC31A, SEC61A1, SEC61A2, SEC61B, SEC61G, SEC61G-DT, SEC62, SEC63,
SECISBP2, SECISBP2L, SECTM1, SEH1L, SEL1L, SEL1L2, SEL1L3, SELENBP1, SELENOF, SELENOH, SELENOI, SELENOK, SELENOM, SELENOO, SELENOOLP, SELENOP, SELENOS, SELENOT, SELENOV, SELENOW, SELPLG, SEM1, SEMA3B, SEMA3C, SEMA3D,
SEMA3E, SEMA3F, SEMA3F-AS1, SEMA3G, SEMA4A, SEMA4B, SEMA4C, SEMA4D, SEMA4F, SEMA4G, SEMA5B, SEMA6A, SEMA6B, SEMA6C, SEMA6D, SEMA7A, SENP1, SENP2, SENP3, SENP5, SENP6, SENP7, SENP8, SEPHS1, SEPHS2,
SEPSECS, SEPTIN1, SEPTIN10, SEPTIN11, SEPTIN2, SEPTIN3, SEPTIN4, SEPTIN4-AS1, SEPTIN5, SEPTIN6, SEPTIN7, SEPTIN7-DT, SEPTIN7P13, SEPTIN7P2, SEPTIN7P9, SEPTIN8, SEPTIN9, SEPTIN9-DT, SERAC1, SERBP1, SERF2, SERGEF, SERHL, SERHL2, SERINC1,
SERINC2, SERINC3, SERINC4, SERINC5, SERP1, SERPINB1, SERPINB12, SERPINB6, SERPINB8, SERPINC1, SERPINE1, SERPINE2, SERPINF1, SERPINF2, SERPING1, SERPINH1, SERPINI1, SERTAD1, SERTAD2, SERTAD3, SERTAD3-AS1, SESN1, SESN2, SESN3, SESTD1,
SET, SETBP1, SETBP1-DT, SETD1A, SETD1B, SETD2, SETD3, SETD4, SETD5, SETD6, SETD9, SETDB1, SETDB2, SETMAR, SETX, SEZ6, SEZ6L, SEZ6L2, SF1, SF3A1, SF3A2, SF3A3, SF3B1, SF3B2, SF3B3,
SF3B4, SF3B5, SF3B6, SFI1, SFMBT1, SFMBT2, SFN, SFPQ, SFR1, SFRP4, SFSWAP, SFT2D1, SFT2D2, SFT2D3, SFTA2, SFXN1, SFXN2, SFXN3, SFXN4, SFXN5, SGCA, SGCZ, SGF29, SGIP1, SGK1,
SGK2, SGK3, SGMS1, SGMS2, SGO1, SGO2, SGPL1, SGPP1, SGSH, SGSM1, SGSM2, SGSM3, SGTA, SGTB, SH2B1, SH2B3, SH2D1B, SH2D2A, SH2D3A, SH2D3C, SH2D5, SH2D6, SH2D7, SH3BGR, SH3BGRL2,
SH3BGRL3, SH3BP1, SH3BP2, SH3BP4, SH3BP5, SH3BP5L, SH3D19, SH3GL1, SH3GL2, SH3GL3, SH3GLB1, SH3GLB2, SH3KBP1, SH3PXD2A, SH3PXD2B, SH3RF2, SH3TC1, SH3TC2, SH3TC2-DT, SH3YL1, SHANK2, SHARPIN, SHB, SHBG, SHC1,
SHC4, SHCBP1, SHCBP1L, SHE, SHF, SHFL, SHISA4, SHISA5, SHISA7, SHKBP1, SHLD1, SHLD2, SHLD3, SHMT1, SHMT2, SHOC1, SHOC2, SHOX2, SHPK, SHPRH, SHQ1, SHROOM2, SHROOM3, SHTN1, SIAE,
SIAH1, SIAH2, SIDT2, SIGIRR, SIGLEC12, SIGLEC15, SIGLEC17P, SIGLEC6, SIGMAR1, SIK2, SIK3, SIKE1, SIL1, SIM2, SIN3A, SIN3B, SINHCAF, SIPA1, SIPA1L1, SIPA1L3, SIRAL1, SIRAL2, SIRPB3P, SIRPG, SIRT1,
SIRT2, SIRT3, SIRT4, SIRT5, SIRT6, SIRT7, SIT1, SIVA1, SIX1, SIX2, SIX4, SIX5, SKA1, SKA2, SKA3, SKAP1, SKAP2, SKI, SKIC2, SKIC3, SKIC8, SKIDA1, SKIL, SKOR1-AS1, SKP1,
SKP2, SLA2, SLAIN1, SLAIN2, SLAMF8, SLBP, SLC10A3, SLC10A7, SLC11A2, SLC12A2, SLC12A2-DT, SLC12A4, SLC12A5, SLC12A5-AS1, SLC12A6, SLC12A7, SLC12A8, SLC12A9, SLC12A9-AS1, SLC13A3, SLC13A5, SLC14A1, SLC14A2, SLC15A3, SLC15A4,
SLC16A1, SLC16A10, SLC16A12-AS1, SLC16A13, SLC16A14, SLC16A1P1, SLC16A3, SLC16A5, SLC16A6, SLC16A7, SLC16A9, SLC17A2, SLC17A3, SLC17A5, SLC17A7, SLC17A8, SLC17A9, SLC18A2, SLC18B1, SLC19A1, SLC19A2, SLC1A3-AS1, SLC1A4, SLC1A5, SLC1A6,
SLC1A7, SLC20A1, SLC20A2, SLC22A1, SLC22A10, SLC22A11, SLC22A14, SLC22A15, SLC22A16, SLC22A20P, SLC22A23, SLC22A24, SLC22A31, SLC22A4, SLC22A5, SLC23A1, SLC23A2, SLC24A1, SLC24A3, SLC25A1, SLC25A10, SLC25A11, SLC25A12, SLC25A13, SLC25A14,
SLC25A15, SLC25A16, SLC25A17, SLC25A18, SLC25A19, SLC25A20, SLC25A21, SLC25A21-AS1, SLC25A22, SLC25A23, SLC25A24, SLC25A25, SLC25A26, SLC25A27, SLC25A28, SLC25A29, SLC25A3, SLC25A30, SLC25A31, SLC25A32, SLC25A33, SLC25A35, SLC25A36, SLC25A37, SLC25A38,
SLC25A39, SLC25A4, SLC25A40, SLC25A42, SLC25A43, SLC25A44, SLC25A45, SLC25A46, SLC25A48, SLC25A5, SLC25A5-AS1, SLC25A51, SLC25A53, SLC25A6, SLC26A1, SLC26A10P, SLC26A11, SLC26A2, SLC26A5, SLC26A6, SLC27A1, SLC27A2, SLC27A4, SLC27A5, SLC28A1,
SLC28A2-AS1, SLC29A1, SLC29A2, SLC29A3, SLC2A1, SLC2A1-DT, SLC2A10, SLC2A11, SLC2A12, SLC2A13, SLC2A14, SLC2A2, SLC2A3, SLC2A4, SLC2A4RG, SLC2A6, SLC2A7, SLC2A8, SLC2A9, SLC30A1, SLC30A3, SLC30A4, SLC30A5, SLC30A6, SLC30A6-DT,
SLC30A7, SLC30A9, SLC31A1, SLC31A2, SLC33A1, SLC33A2, SLC34A2, SLC34A3, SLC35A1, SLC35A2, SLC35A3, SLC35A4, SLC35A5, SLC35B1, SLC35B2, SLC35B3, SLC35B4, SLC35C1, SLC35D1, SLC35D4, SLC35E1, SLC35E2B, SLC35E3, SLC35E4, SLC35F1,
SLC35F2, SLC35F3, SLC35F5, SLC35F6, SLC35G1, SLC35H1, SLC36A1, SLC36A3, SLC36A4, SLC37A1, SLC37A2, SLC37A3, SLC37A4, SLC38A1, SLC38A10, SLC38A11, SLC38A12, SLC38A2, SLC38A2-AS1, SLC38A3, SLC38A4, SLC38A4-AS1, SLC38A5, SLC38A6, SLC38A7,
SLC38A9, SLC39A1, SLC39A10, SLC39A11, SLC39A13, SLC39A13-AS1, SLC39A14, SLC39A3, SLC39A4, SLC39A5, SLC39A6, SLC39A7, SLC39A8, SLC39A9, SLC3A2, SLC40A1, SLC41A1, SLC41A2, SLC41A3, SLC41A3-AS1, SLC43A1, SLC43A2, SLC43A3, SLC44A1, SLC44A2,
SLC44A4, SLC45A4, SLC45A4-AS1, SLC46A1, SLC46A3, SLC47A1, SLC47A2, SLC48A1, SLC49A4, SLC4A1, SLC4A10, SLC4A11, SLC4A1AP, SLC4A2, SLC4A5, SLC4A7, SLC4A8, SLC4A8-AS1, SLC4A9, SLC50A1, SLC51A, SLC51B, SLC52A2, SLC52A3, SLC5A10,
SLC5A2, SLC5A3, SLC5A5, SLC5A6, SLC60A1, SLC60A2, SLC60A2-DT, SLC61A1, SLC66A1, SLC66A1LP, SLC66A2, SLC66A3, SLC67A1, SLC67A2, SLC68A1, SLC6A12, SLC6A15, SLC6A19, SLC6A2, SLC6A20, SLC6A3, SLC6A4, SLC6A6, SLC6A8, SLC71A1,
SLC71A2, SLC71A3P, SLC75A1, SLC7A1, SLC7A11, SLC7A14, SLC7A2, SLC7A5, SLC7A5-AS1, SLC7A5P1, SLC7A6, SLC7A6OS, SLC7A7, SLC7A8, SLC8A2, SLC8A3, SLC8B1, SLC9A1, SLC9A2, SLC9A3-OT1, SLC9A5, SLC9A6, SLC9A7, SLC9A8, SLC9B1,
SLC9B2, SLC9D1, SLCO1C1, SLCO2B1, SLCO3A1, SLCO4A1, SLCO4A1-AS1, SLCO4C1, SLCO5A1, SLCO5A1-AS1, SLEAR, SLED1, SLF1, SLF2, SLFN11, SLFN12, SLFN12L, SLFN13, SLFN5, SLFNL1, SLIRP, SLIRP-OT1, SLK, SLMAP, SLTM,
SLU7, SLX4, SLX4IP, SLX9, SMAD1, SMAD2, SMAD3, SMAD4, SMAD5, SMAD6, SMAD7, SMAD9, SMAGP, SMAP1, SMAP2, SMARCA2, SMARCA4, SMARCA5, SMARCAD1, SMARCAD1-DT, SMARCAL1, SMARCC1, SMARCC2, SMARCD1, SMARCD2,
SMARCD3, SMARCE1, SMC1A, SMC1B, SMC2, SMC3, SMC4, SMC5, SMC6, SMCHD1, SMCO4, SMCR8, SMDT1, SMG1, SMG1P1, SMG1P3, SMG1P5, SMG5, SMG6, SMG7, SMG7-AS1, SMG8, SMG9, SMIM1, SMIM10,
SMIM10L1, SMIM10L2B, SMIM12, SMIM13, SMIM14, SMIM14-DT, SMIM15, SMIM19, SMIM2-AS1, SMIM20, SMIM26, SMIM29, SMIM30, SMIM43, SMIM45, SMIM47, SMIM5, SMIM7, SMKR1, SMNDC1, SMOC1, SMOX, SMPD1, SMPD2, SMPD3,
SMPD4, SMPD4BP, SMPD4P1, SMPDL3A, SMPDL3B, SMS, SMTN, SMTNL2, SMU1, SMUG1, SMURF1, SMURF2, SMYD2, SMYD3, SMYD4, SMYD5, SNAI1, SNAI3, SNAI3-AS1, SNAP23, SNAP25, SNAP25-AS1, SNAP29, SNAP47, SNAP91,
SNAPC1, SNAPC2, SNAPC3, SNAPC4, SNAPC5, SNAPIN, SNCA, SNCA-AS1, SNCAIP, SNCAIP-AS3, SND1, SNED1, SNF8, SNHG1, SNHG10, SNHG11, SNHG12, SNHG15, SNHG16, SNHG17, SNHG19, SNHG20, SNHG21, SNHG25, SNHG28,
SNHG29, SNHG3, SNHG31, SNHG32, SNHG33, SNHG4, SNHG5, SNHG7, SNHG8, SNIP1, SNN, SNORA10, SNORA11B, SNORA13, SNORA14B, SNORA16A, SNORA17A, SNORA17B, SNORA21, SNORA24, SNORA24B, SNORA26, SNORA3A, SNORA41B, SNORA48,
SNORA50C, SNORA54, SNORA57, SNORA64, SNORA68, SNORA71D, SNORA71E, SNORA73A, SNORA74D, SNORA75, SNORA78, SNORA79B, SNORA7B, SNORA80B, SNORC, SNORD101, SNORD104, SNORD105, SNORD108, SNORD114-21, SNORD114-23, SNORD114-27, SNORD114-28, SNORD114-29, SNORD116-25,
SNORD118, SNORD12C, SNORD13, SNORD13P3, SNORD15A, SNORD1B, SNORD2, SNORD20, SNORD25, SNORD26, SNORD27, SNORD28, SNORD32B, SNORD35A, SNORD35B, SNORD3J, SNORD3P1, SNORD42B, SNORD43, SNORD45C, SNORD46, SNORD48, SNORD49A, SNORD52, SNORD54,
SNORD55, SNORD58B, SNORD59A, SNORD60, SNORD71, SNORD83B, SNORD84, SNORD95, SNPH, SNRK, SNRNP200, SNRNP25, SNRNP27, SNRNP35, SNRNP40, SNRNP48, SNRNP70, SNRPA, SNRPA1, SNRPA1-DT, SNRPB, SNRPB2, SNRPC, SNRPD1, SNRPD2,
SNRPD3, SNRPE, SNRPF, SNRPF-DT, SNRPG, SNRPN, SNTB1, SNTB2, SNTG2, SNU13, SNUPN, SNW1, SNX1, SNX10, SNX10-AS1, SNX11, SNX12, SNX13, SNX14, SNX15, SNX16, SNX17, SNX18, SNX19, SNX2,
SNX20, SNX21, SNX22, SNX24, SNX25, SNX25P1, SNX27, SNX29, SNX29P2, SNX3, SNX30, SNX30-DT, SNX32, SNX33, SNX4, SNX5, SNX6, SNX8, SNX9, SNX9-AS1, SOAT1, SOAT2, SOBP, SOCS1, SOCS2,
SOCS2-AS1, SOCS3, SOCS3-DT, SOCS4, SOCS5, SOCS6, SOCS7, SOD1, SOD1P1, SOD2, SOFU1, SOHLH1, SON, SORBS1, SORBS2, SORBS3, SORCS1, SORCS2, SORD, SORD2P, SORL1, SORT1, SOS1, SOS2, SOST,
SOWAHC, SOWAHCP5, SOWAHD, SOX10, SOX11, SOX12, SOX2, SOX2-OT, SOX6, SOX8, SOX9, SOX9-AS1, SP1, SP100, SP110, SP140, SP140L, SP2, SP3, SP4, SP6, SP7, SP8, SPA17, SPACA3,
SPACA5, SPACA6, SPACA9, SPAG1, SPAG16, SPAG17, SPAG4, SPAG5, SPAG7, SPAG8, SPAG9, SPARC, SPART, SPART-AS1, SPAST, SPATA1, SPATA13, SPATA17, SPATA2, SPATA20, SPATA24, SPATA2L, SPATA32, SPATA33, SPATA4
